# CD40 signaling pathway

Organism: Macaca mulatta
Source: Gene Ontology annotations
Aspect: biological process
Evidence codes: IEA electronic annotation

The series of molecular signals initiated by the binding of the cell surface receptor CD40 to one of its physiological ligands, and ending with the regulation of a downstream cellular process, e.g. transcription.

Genes annotated directly: involved in, IEA (10):
CD40 CD40LG ITGA5 ITGB1 RNF31 TNIP2 TRAF2 TRAF3IP2 TRAF5 TRAF6

Identifier: GO:0023035
Synonyms: CD40 signalling pathway
Parent terms: is a cell surface receptor signaling pathway
